# vacuolar membrane

Organism: Arabidopsis thaliana
Source: Gene Ontology annotations
Aspect: cellular component
Evidence codes: EXP inferred from experiment; HDA high-throughput direct assay; IBA biological aspect of ancestor; IDA direct assay; IEA electronic annotation; IMP mutant phenotype; ISS sequence or structural similarity; NAS non-traceable author statement; TAS traceable author statement

The lipid bilayer surrounding the vacuole and separating its contents from the cytoplasm of the cell.

Genes annotated directly (98):
- AVP1 (Inorganic H pyrophosphatase family protein): located in, HDA PMID:16618929; EXP PMID:17151019; IEA
- AT3G42050 (vacuolar ATP synthase subunit H family protein): located in, HDA PMID:16618929; EXP PMID:17151019; IEA
- AT5G46090 (transmembrane protein, putative (DUF679)): located in, EXP PMID:20712629; IEA
- ABCC3 (multidrug resistance-associated protein 3): is active in, IBA | located in, HDA PMID:16618929
- ZAT (zinc transporter): located in, IDA PMID:16038907; EXP PMID:17151019; IEA
- TUF (vacuolar ATP synthase subunit E1): located in, EXP PMID:15610355; HDA PMID:16618929; IEA
- VAMP711 (vesicle-associated membrane protein 711): is active in, IBA | located in, EXP PMID:15342965; IDA PMID:15876431; IEA
- PTR2 (peptide transporter 2): located in, HDA PMID:16618929; EXP PMID:17151019; IEA
- VHA-A2 (vacuolar proton ATPase A2): located in, HDA PMID:16618929; EXP PMID:17151019; IEA
- ATBETAFRUCT4 (Glycosyl hydrolases family 32 protein): located in, EXP PMID:21899678; IEA
- VMA10 (vacuolar membrane ATPase 10): located in, EXP PMID:17151019; IEA
- MHX (magnesium/proton exchanger): is active in, IBA | located in, IDA PMID:10406802; IEA
- NET4A (Kinase interacting (KIP1-like) family protein): is active in, IBA | located in, IDA PMID:22840520; IDA PMID:31557830; IEA
- ABCC1 (multidrug resistance-associated protein 1): is active in, IBA | located in, HDA PMID:16618929; EXP PMID:17151019; IEA
- SWEET17 (Nodulin MtN3 family protein): located in, EXP PMID:23583552; EXP PMID:24381066; NAS PMID:25988582; IEA
- DTX35 (detoxifying efflux carrier 35): located in, EXP PMID:17151019; IEA
- MOT2 (sulfate transmembrane transporter): is active in, IBA | located in, IEA
- AT4G28770 (Tetraspanin family protein): located in, EXP PMID:17151019; IEA
- AT1G53210 (sodium/calcium exchanger family protein / calcium-binding EF hand family protein): located in, HDA PMID:16618929; EXP PMID:26296956; IEA
- AT5G65990 (Transmembrane amino acid transporter family protein): is active in, IBA | located in, IDA PMID:27925655; IEA
- AT1G21140 (Vacuolar iron transporter (VIT) family protein): located in, IDA PMID:25360591; IEA
- AT1G80510 (Transmembrane amino acid transporter family protein): located in, IDA PMID:27925655; IEA
- EMB2754 (Vacuolar sorting protein 39): located in, EXP PMID:29463724; IEA
- TMT1 (tonoplast monosaccharide transporter1): located in, EXP PMID:17158605; EXP PMID:21838775; IEA
- KCO1 (Outward rectifying potassium channel protein): colocalizes with, IDA PMID:17764516 | located in, IDA PMID:11821043; IDA PMID:12148538; IDA PMID:19825594; IEA
- TPC1 (two-pore channel 1): is active in, IBA | located in, EXP PMID:17151019; IDA PMID:18028262; IEA
- NHX1 (Na+/H+ exchanger 1): located in, TAS PMID:11500563; IEA
- CAX4 (cation exchanger 4): located in, IDA PMID:11950973; IEA
- VHA-A (vacuolar ATP synthase subunit A): located in, HDA PMID:16618929; EXP PMID:17151019; IEA
- CAX3 (cation exchanger 3): located in, IDA PMID:16055687; IEA
- AT3G26590 (MATE efflux family protein): located in, EXP PMID:17151019; EXP PMID:23903016; IEA
- ENT1 (equilibrative nucleotide transporter 1): located in, EXP PMID:17151019; IEA
- ESL1 (ERD (early response to dehydration) six-like 1): located in, EXP PMID:19901034; IEA
- AT2G20230 (Tetraspanin family protein): located in, EXP PMID:17151019; IEA
- NHX4 (sodium hydrogen exchanger 4): located in, EXP PMID:17151019; IDA PMID:19306843; IEA
- RHA1: located in, IMP PMID:12724533
- VPS11 (vacuolar protein sorting 11): located in, EXP PMID:12589039; IEA
- AT2G26130 (RING/U-box protein with C6HC-type zinc finger): located in, EXP PMID:27495812; IEA
- AT1G76800 (Vacuolar iron transporter (VIT) family protein): located in, IDA PMID:25360591; IEA
- AT4G18425 (transmembrane protein, putative (DUF679)): located in, EXP PMID:20712629; IEA
- DET3 (vacuolar ATP synthase subunit C (VATC) / V-ATPase C subunit / vacuolar proton pump C subunit (DET3)): located in, HDA PMID:16618929; EXP PMID:17151019; IEA
- VGT1 (vacuolar glucose transporter 1): located in, IDA PMID:17284600
- DMP1 (transmembrane protein, putative (DUF679 domain membrane protein 1)): located in, EXP PMID:20712629; EXP PMID:22530652; IEA
- ABCC8 (multidrug resistance-associated protein 6): is active in, IBA | located in, HDA PMID:16618929
- SGR4 (Vesicle transport v-SNARE family protein): located in, EXP PMID:15342965; EXP PMID:15797025; HDA PMID:16618929; EXP PMID:17151019; 1 more
- NET3A (Kinase interacting (KIP1-like) family protein): is active in, IBA | located in, IDA PMID:22840520
- ABCC5 (multidrug resistance-associated protein 5): is active in, IBA | located in, HDA PMID:16618929
- BOR1 (HCO3- transporter family): located in, EXP PMID:12447444; EXP PMID:16103374; EXP PMID:27449211; IEA
- GRV2 (DNAJ heat shock N-terminal domain-containing protein): located in, IDA PMID:17971043
- ALMT6 (aluminum activated malate transporter family protein): located in, IDA PMID:21443686
- ACA4: located in, EXP PMID:11115896; HDA PMID:16618929; EXP PMID:17151019; IEA
- AT3G21690 (MATE efflux family protein): located in, EXP PMID:17151019; EXP PMID:23903016; IEA
- VCL1 (vacuoleless1 (VCL1)): located in, EXP PMID:12589039; IEA
- VHA-A3 (vacuolar proton ATPase A3): located in, HDA PMID:16618929; EXP PMID:17151019; IEA
- GLL22 (GDSL-like Lipase/Acylhydrolase superfamily protein): located in, HDA PMID:16618929
- TWD1 (FKBP-type peptidyl-prolyl cis-trans isomerase family protein): located in, EXP PMID:12410806; EXP PMID:15133126; IEA
- CAX1 (cation exchanger 1): located in, TAS PMID:11500563; IEA
- APD1 (RING/U-box superfamily protein): located in, EXP PMID:22897245; IEA
- ABCB27 (transporter associated with antigen processing protein 2): located in, HDA PMID:16618929; EXP PMID:17151019; IEA
- VAMP713 (vesicle-associated membrane protein 713): is active in, IBA | located in, EXP PMID:15342965; TAS PMID:15876431; IEA
- RTNLB3 (Reticulan like protein B3): located in, EXP PMID:17660356; IEA
- TMT3 (tonoplast monosaccharide transporter3): located in, EXP PMID:17158605; IEA
- AT2G42005 (Transmembrane amino acid transporter family protein): is active in, IBA | located in, IDA PMID:27925655; IEA
- ABCC2 (multidrug resistance-associated protein 2): is active in, IBA | located in, HDA PMID:16618929; EXP PMID:17151019; IEA
- AT4G14230 (CBS domain protein with a domain protein (DUF21)): located in, IDA PMID:35087208; IEA
- KUP7 (K+ uptake permease 7): located in, HDA PMID:16618929
- PRA7 (PRA1 (Prenylated rab acceptor) family protein): located in, EXP PMID:17151019; IEA
- TOM1 (tobamovirus multiplication 1): located in, IDA PMID:12514140; IEA
- DAU2 (transmembrane protein, putative (DUF679)): located in, EXP PMID:20712629; IEA
- RAB7B (RAB GTPase homolog G3F): is active in, IBA | located in, EXP PMID:24824487; EXP PMID:29463724; IEA
- ZIFL1 (zinc induced facilitator-like 1): located in, EXP PMID:23524662; IEA
- MOB1-like (Mob1/phocein family protein): located in, EXP PMID:26685188; IEA
- VAMP712 (vesicle-associated membrane protein 712): is active in, IBA | located in, EXP PMID:15342965; TAS PMID:15876431; IEA
- TMT2 (tonoplast monosaccharide transporter2): located in, EXP PMID:17158605; IEA
- NRAMP3 (natural resistance-associated macrophage protein 3): is active in, IBA | located in, IDA PMID:12787249; EXP PMID:17151019; IEA
- NRAMP4 (natural resistance associated macrophage protein 4): is active in, IBA | located in, IDA PMID:16270029; IEA
- HMA3 (heavy metal atpase 3): located in, IDA PMID:19036834
- DMP2 (transmembrane protein, putative (DUF679 domain membrane protein 2)): located in, EXP PMID:20712629; IEA
- VIT1 (vacuolar iron transporter 1): is active in, IBA | located in, IDA PMID:17082420; IEA
- NHX2 (sodium hydrogen exchanger 2): located in, EXP PMID:12047628; IEA
- AT3G28710 (ATPase, V0/A0 complex, subunit C/D): located in, HDA PMID:16618929; IEA
- AT1G12470 (zinc ion binding protein): located in, EXP PMID:29463724; IEA
- AT1G03270 (CBS domain protein with a domain protein (DUF21)): located in, IDA PMID:35087208; IEA
- TOM2A (tobamovirus multiplication 2A): located in, EXP PMID:12514140; IEA
- CAX9 (cation exchanger 9): located in, IDA PMID:18775974; IEA
- AT4G14240 (CBS domain protein with a domain protein (DUF21)): located in, IDA PMID:35087208; IEA
- KCO6 (Ca2+ activated outward rectifying K+ channel 6): located in, EXP PMID:16984403; EXP PMID:17764516; EXP PMID:19825594; EXP PMID:31053658; 1 more
- ABCC4 (multidrug resistance-associated protein 4): is active in, IBA | located in, HDA PMID:16618929; EXP PMID:17151019; IEA
- AT1G09157 (transmembrane protein, putative (DUF679)): located in, EXP PMID:20712629; IEA
- AT1G63010 (Major Facilitator Superfamily with SPX (SYG1/Pho81/XPR1) domain-containing protein): located in, HDA PMID:16618929
- DELTA-TIP (delta tonoplast integral protein): located in, EXP PMID:17151019; IEA
- ABCC14 (multidrug resistance-associated protein 10): is active in, IBA | located in, HDA PMID:16618929
- AT4G38250 (Transmembrane amino acid transporter family protein): is active in, IBA | located in, IDA PMID:27925655; IEA
- SWEET16 (Nodulin MtN3 family protein): located in, EXP PMID:24028846; EXP PMID:24381066; NAS PMID:25988582; IEA
- ATVPS33 (Sec1/munc18-like (SM) proteins superfamily): located in, EXP PMID:12589039; IEA
- AT3G58730 (vacuolar ATP synthase subunit D (VATD) / V-ATPase D subunit / vacuolar proton pump D subunit (VATPD)): is active in, IBA | located in, HDA PMID:16618929; EXP PMID:17151019; IEA
- VTI13 (vesicle transport V-snare 13): located in, EXP PMID:15342965; EXP PMID:24737717; IEA
- TT12 (MATE efflux family protein): is active in, IBA | located in, EXP PMID:17601828; EXP PMID:25891958; IEA

Genes annotated directly: located in, IEA (95):
CAT2 SPHK1 TPK4 AT2G20740 THH1 SGR2 CBL10 AT5G20660 ALMT9 IREG2 ATG18G KCO5 ACYB-2 OCT2 ATG18B CBL3 AT4G02620 CBL6 AT2G36810 ABCC12 TDT MTPA1 AT3G14205 G18E CAX7
PSD2 AVA-P4 CAX5 ATG8F AT1G16310 VAG2 ABCC11 ATSAC1 AT2G01690 NRT2.7 VHA-E3 KCO3 AT3G58060 OCT3 AT3G43220 TIP2 KCO2 OCT5 VHA-A1 AT3G51390 BETA-TIP AT3G18620 MTPB1 G18F GAMMA-TIP
AMSH3 VHA-E2 VAB1 VAM3 CBSX6 AVA-P2 ZIF1 AT3G43660 AT1G79520 ATG18H GGT4 SPHK2 VAB2 AT1G17340 VATG3 AT5G20840 TOM3 TIP2;2 ATG18C AT2G47830 TIP3;1 CBL2 AT1G51610 AtATG18a AT3G12100
VAB3 AT2G04620 ABCG19 ATG18D OCT4 OCT6 VHA-C3 AT2G16510 CAX6 AT3G28715 AT3G43630 TIP1;3 TIP4;1 Cand3 AVA-P1 CAX2 INT1 WAT1 TIP2;3 CAT4

Genes annotated directly: is active in, IBA (21):
ABCC10, ABCC15, ABCC6, ABCC7, ABCC9, ANT1, AT4G20100, AT4G27850, AT5G05180, AT5G40670, MOT1, NET3C, NET4B, RAB7A, RABG1, RABG3A, RABG3B, RABG3c, RABG3d, RABG3E, VPS41

Genes annotated directly: located in, ISS; IEA (12):
APD3, APD4, APG8A, APG8H, AT3G25190, ATG8B, ATG8C, ATG8D, ATG8E, ATG8G, ATG8H, NHX3

Shown not to apply (1):
- GRV2 : located in, IDA PMID:17971043

Further genes annotated to more specific terms (88):
- ZIFL2 (zinc induced facilitator-like 2)
- AT4G11810 (Major Facilitator Superfamily with SPX (SYG1/Pho81/XPR1) domain-containing protein)
- AT1G08440 (aluminum activated malate transporter family protein)
- FIP1
- ALMT12 (aluminum-activated, malate transporter 12)
- TT5 (Chalcone-flavanone isomerase family protein)
- VPS45 (vacuolar protein sorting 45)
- ALMT1 (aluminum-activated malate transporter 1)
- AT1G35630 (Protease-associated (PA) RING/U-box zinc finger family protein)
- AT5G33280 (Voltage-gated chloride channel family protein)
- CLC-C (chloride channel C)
- GUS3 (glucuronidase 3)
- SOS2 (Protein kinase superfamily protein)
- AT1G22550 (Major facilitator superfamily protein)
- CBL7 (calcineurin B-like protein 7)
- AT4G26710 (ATPase, V0 complex, subunit E)
- GUS2 (glucuronidase 2)
- YKT61 (SNARE-like superfamily protein)
- AT5G61350 (Protein kinase superfamily protein)
- VAP27-1 (vesicle associated protein)
- AT2G39170 (MEF2BNB-like protein)
- PYL4 (PYR1-like 4)
- AT5G46610 (aluminum activated malate transporter family protein)
- ACA11 (autoinhibited Ca2+-ATPase 11)
- AT3G15380 (Plasma-membrane choline transporter family protein)
- ERDL6 (Major facilitator superfamily protein)
- GSTF12 (glutathione S-transferase phi 12)
- AT5G46600 (aluminum activated malate transporter family protein)
- AT1G22570 (Major facilitator superfamily protein)
- AT1G77220 (organic solute transporter ostalpha protein (DUF300))
- AT1G72120 (Major facilitator superfamily protein)
- AT1G22540 (Major facilitator superfamily protein)
- AT5G64500 (Major facilitator superfamily protein)
- AT1G69840 (SPFH/Band 7/PHB domain-containing membrane-associated protein family)
- AT1G52180 (Aquaporin-like superfamily protein)
- CBL9 (calcineurin B-like protein 9)
- SRC2 (soybean gene regulated by cold-2)
- AHA10 (autoinhibited H[+]-ATPase isoform 10)
- LAZ1 (organic solute transporter ostalpha protein (DUF300))
- AT2G48020 (Major facilitator superfamily protein)
- ARLA1A (ADP-ribosylation factor-like A1A)
- PAH1 (Lipin family protein)
- AT4G00910 (aluminum activated malate transporter family protein)
- AT1G20770 (coiled-coil protein)
- AT1G72140 (Major facilitator superfamily protein)
- AT1G71980 (Protease-associated (PA) RING/U-box zinc finger family protein)
- CLC-B (chloride channel B)
- MVP1 (GDSL-like Lipase/Acylhydrolase superfamily protein)
- PTR6 (Major facilitator superfamily protein)
- TT4 (Chalcone and stilbene synthase family protein)
- ATYKT62 (Synaptobrevin family protein)
- ATG12A (Ubiquitin-like superfamily protein)
- AT1G72130 (Major facilitator superfamily protein)
- CAT8 (cationic amino acid transporter 8)
- AT4G09560 (Protease-associated (PA) RING/U-box zinc finger family protein)
- YSL6 (YELLOW STRIPE like 6)
- PYR1 (Polyketide cyclase/dehydrase and lipid transport superfamily protein)
- MTPA2 (metal tolerance protein A2)
- YSL4 (YELLOW STRIPE like 4)
- PTR4 (Major facilitator superfamily protein)
- CLC-A (chloride channel A)
- AT1G68600 (aluminum activated malate transporter family protein)
- AT1G22670 (Protease-associated (PA) RING/U-box zinc finger family protein)
- RSH2
- ARLA1C (ADP-ribosylation factor-like A1C)
- APG12B (Ubiquitin-like superfamily protein)
- AT1G35625 (RING/U-box superfamily protein)
- AT4G34660 (SH3 domain-containing protein)
- AT4G22990 (Major Facilitator Superfamily with SPX (SYG1/Pho81/XPR1) domain-containing protein)
- SUT4 (sucrose transporter 4)
- AT5G65687 (Major facilitator superfamily protein)
- AT5G55290 (ATPase, V0 complex, subunit E)
- AT2G27240 (aluminum activated malate transporter family protein)
- AT4G27870 (Vacuolar iron transporter (VIT) family protein)
- JASON (aspartyl/glutamyl-tRNA(Asn/Gln) amidotransferase subunit)
- ARLA1B (ADP-ribosylation factor-like A1B)
- CIPK21 (CBL-interacting protein kinase 21)
- AT1G18420 (aluminum activated malate transporter family protein)
- CBL1 (calcineurin B-like protein 1)
- AT3G11680 (aluminum activated malate transporter family protein)
- AT1G19450 (Major facilitator superfamily protein)
- APD2 (RING/U-box superfamily protein)
- GUS1 (glucuronidase 1)
- AT1G25480 (aluminum activated malate transporter family protein)
- RMR1 (receptor homology region transmembrane domain ring H2 motif protein 1)
- ARLA1D (ADP-ribosylation factor-like A1D)
- AT1G72125 (Major facilitator superfamily protein)
- ARAC9 (RAC-like 9)

Identifier: GO:0005774
Parent terms: is a bounding membrane of organelle; part of vacuole
Child terms with annotated genes: autophagosome membrane (16); plant-type vacuole membrane (156); vacuolar proton-transporting V-type ATPase complex (21); PAS complex (1); lytic vacuole membrane (12)
